Gene set: exosome (rnase complex)
Organism: Homo sapiens
Source: Harmonizome dataset COMPARTMENTS Curated Protein Localization Evidence Scores
Set type: cellular component
Association: protein-cellular component associations by integrating evidence from manual literature curation
Measurement: association by literature curation
Complex of 3'-5' exoribonucleases. (Gene Ontology, GO_0000178)

Genes (18):
- MPHOSPH6 (M-phase phosphoprotein 6)
- DIS3L (DIS3 like exosome 3'-5' exoribonuclease)
- C1D (C1D nuclear receptor corepressor)
- EXOSC5 (exosome component 5)
- EXOSC4 (exosome component 4)
- EXOSC7 (exosome component 7)
- EXOSC6 (exosome component 6)
- EXOSC1 (exosome component 1)
- EXOSC3 (exosome component 3)
- EXOSC2 (exosome component 2)
- EXOSC9 (exosome component 9)
- EXOSC8 (exosome component 8)
- DIS3 (DIS3 exosome endoribonuclease and 3'-5' exoribonuclease)
- EXOSC10 (exosome component 10)
- SUPV3L1 (Suv3 like RNA helicase)
- PNPT1 (polyribonucleotide nucleotidyltransferase 1)
- GTPBP1 (GTP binding protein 1)
- CARHSP1 (calcium regulated heat stable protein 1)
